NLRP3 inflammasome complex (GO:0072559)
Mus musculus, miEAA, GO Annotations indirect mature

microRNAs (11):
mmu-miR-125b-2-3p mmu-miR-149-5p mmu-miR-15a-5p mmu-miR-224-5p mmu-miR-3065-5p mmu-miR-3102-5p mmu-miR-323-5p mmu-miR-3473d mmu-miR-466q mmu-miR-674-5p mmu-miR-7a-5p
